GO term: cellular response to stress
Species: Saccharomyces cerevisiae S288C
Database: Gene Ontology annotations
Description: Any process that results in a change in state or activity of a cell (in terms of movement, secretion, enzyme production, gene expression, etc.) as a result of a stimulus indicating the organism is under stress. The stress is usually, but not necessarily, exogenous (e.g. temperature, humidity, ionizing radiation).
Identifier: GO:0033554
Parent terms: is a response to stress; is a cellular response to stimulus
Child terms with annotated genes: DNA damage response (395); cellular response to starvation (149); stress-activated protein kinase signaling cascade (13); cellular response to heat (62); response to endoplasmic reticulum stress (90); cellular response to topologically incorrect protein (41); DNA protection (2); cellular response to water deprivation (6); regulation of translation in response to stress (56); cellular response to caloric restriction (1); cellular response to chemical stress (159); cellular response to cold (4); cellular detoxification of nitrogen compound (1); cellular response to anoxia (3); cellular response to hypoxia (4); cellular response to sterol depletion (1); stress-induced homeostatically regulated protein degradation pathway (5); integrated stress response signaling (5)
Aspect: biological process
Further genes annotated only to more specific terms: 845
Evidence codes: HMP high-throughput mutant phenotype; IDA direct assay; IEA electronic annotation; IGI genetic interaction; IMP mutant phenotype; IPI physical interaction

Genes annotated directly (23):
- ASF1 (nucleosome assembly factor ASF1): involved in, IMP PMID:19620280
- CAD1 (Cad1p): involved in, IGI with YAP1 PMID:9372930; IEA
- CST6 (Cst6p): involved in, IDA PMID:27143390
- ECM21 (Ecm21p): involved in, IMP PMID:18976803; IMP PMID:31658248
- GCN5 (histone acetyltransferase GCN5): involved in, IGI with SUS1 PMID:42047951; IMP PMID:42047951
- HAA1 (Haa1p): involved in, IMP PMID:16176797
- HUL5 (ubiquitin-ubiquitin ligase HUL5): involved in, IMP PMID:22497224
- INO80 (chromatin-remodeling ATPase INO80): involved in, IMP PMID:19620280
- LDB19 (Ldb19p): involved in, IMP PMID:18976803
- NMA111 (Nma111p): involved in, IMP PMID:29861160
- PDR8 (Pdr8p): involved in, IMP PMID:12529331
- RLM1 (Rlm1p): involved in, IMP PMID:12410835; IDA PMID:15116342
- ROQ1 (Roq1p): involved in, IMP PMID:29861160; IPI with UBR1 PMID:29861160
- RPN4 (stress-regulated transcription factor RPN4): involved in, HMP PMID:11027285; IMP PMID:11027285; IMP PMID:16556235; IMP PMID:18086556; 2 more
- RRD1 (peptidylprolyl isomerase RRD1): involved in, IMP PMID:21129186; IPI with RPO21 PMID:21129186
- RSP5 (NEDD4 family E3 ubiquitin-protein ligase): involved in, IMP PMID:31658248
- RTT109 (H3 histone acetyltransferase RTT109): involved in, IMP PMID:19620280
- SET1 (histone methyltransferase SET1): involved in, IGI with RAD53 PMID:16959218; IMP PMID:16959218
- SNF1 (AMP-activated serine/threonine-protein kinase catalytic subunit SNF1): involved in, IMP PMID:24486034
- SPT6 (chromatin-remodeling histone chaperone SPT6): involved in, IMP PMID:19620280
- SUB1 (chromatin-binding transcription coactivator SUB1): involved in, IDA PMID:19204085; IGI with HOG1 PMID:19204085; IMP PMID:19204085
- SUS1 (Sus1p): involved in, IGI with GCN5 PMID:42047951; IMP PMID:42047951
- TEC1 (Tec1p): involved in, IDA PMID:9036858

Genes annotated directly: involved in, IEA (11):
- CDC14 (phosphoprotein phosphatase CDC14)
- CRZ1 (DNA-binding transcription factor CRZ1)
- KAR2 (Hsp70 family ATPase KAR2)
- MGA2 (Mga2p)
- PIK1 (1-phosphatidylinositol 4-kinase)
- SPT23 (Spt23p)
- STT4 (1-phosphatidylinositol 4-kinase STT4)
- TEL1 (DNA-binding protein kinase TEL1)
- TRA1 (histone acetyltransferase TRA1)
- VPS34 (phosphatidylinositol 3-kinase VPS34)
- YAF9 (YEATS domain-containing protein YAF9)
